Curated Gene Ontology annotations of one organism
Evidence codes: EXP inferred from experiment; IDA direct assay; IEP expression pattern; IMP mutant phenotype; ISS sequence or structural similarity

11-cis retinal binding (molecular function, GO:0005502)
- rho (Rhodopsin): enables, ISS

ATP hydrolysis activity (molecular function, GO:0016887)
- acta1 (Actin, alpha skeletal muscle): enables, ISS

DNA-binding transcription factor activity, RNA polymerase II-specific (molecular function, GO:0000981)
- myc (Transcriptional regulator Myc): enables, ISS

G protein-coupled photoreceptor activity (molecular function, GO:0008020)
- rho: enables, ISS

GTP binding (molecular function, GO:0005525)
- ran (GTP-binding nuclear protein Ran): enables, ISS

GTPase activity (molecular function, GO:0003924)
- ran: enables, ISS
- P05774 (Ras-like protein): enables, ISS

NADH dehydrogenase (ubiquinone) activity (molecular function, GO:0008137)
- MT-ND4L (NADH-ubiquinone oxidoreductase chain 4L): enables, ISS

RNA polymerase II CTD heptapeptide repeat S5 kinase activity (molecular function, GO:0140836)
- cdk7 (Cyclin-dependent kinase 7): enables, ISS

RNA polymerase II CTD heptapeptide repeat kinase activity (molecular function, GO:0008353)
- cdk7: enables, ISS
- cdk1 (Cyclin-dependent kinase 1): enables, ISS

acetylcholine binding (molecular function, GO:0042166)
- chrnb2 (Neuronal acetylcholine receptor subunit beta-2): enables, ISS

acetylcholine receptor activity (molecular function, GO:0015464)
- chrna3 (Neuronal acetylcholine receptor subunit alpha-3): enables, ISS
- chrnb2: enables, ISS

acetylcholine-gated monoatomic cation-selective channel activity (molecular function, GO:0022848)
- chrna3: enables, ISS
- chrnb2: enables, ISS

cholesterol-protein transferase activity (molecular function, GO:0140853)
- shha (Sonic hedgehog protein): enables, ISS

cyclin-dependent protein kinase activity (molecular function, GO:0097472)
- cdk2 (Cyclin-dependent kinase 2): enables, ISS

cyclin-dependent protein serine/threonine kinase activity (molecular function, GO:0004693)
- cdk1: enables, ISS
- cdk2: enables, ISS

cytochrome-c oxidase activity (molecular function, GO:0004129)
- mt-co3 (Cytochrome c oxidase subunit 3): enables, ISS
- mt-co2 (Cytochrome c oxidase subunit 2): enables, ISS
- mt-co1 (Cytochrome c oxidase subunit 1): enables, ISS

endopeptidase activity (molecular function, GO:0004175)
- shha: enables, ISS

fructose-bisphosphate aldolase activity (molecular function, GO:0004332)
- aldoc (Fructose-bisphosphate aldolase C): enables, ISS

growth hormone-releasing hormone activity (molecular function, GO:0016608)
- ghrl (Ghrelin): enables, ISS

hormone activity (molecular function, GO:0005179)
- cck (Cholecystokinin): enables, ISS

mRNA 3'-UTR AU-rich region binding (molecular function, GO:0035925)
- cpeb1 (Cytoplasmic polyadenylation element-binding protein 1): enables, ISS

mRNA regulatory element binding translation repressor activity (molecular function, GO:0000900)
- cpeb1: enables, ISS

magnesium ion binding (molecular function, GO:0000287)
- ran: enables, ISS

membrane destabilizing activity (molecular function, GO:0140912)
- A0A068L9C6 (Histone H2A): enables, ISS

neuropeptide hormone activity (molecular function, GO:0005184)
- spx (Spexin prohormone 1): enables, ISS

nitric-oxide synthase activity (molecular function, GO:0004517)
- nos2 (Nitric oxide synthase, inducible): enables, ISS

protein heterodimerization activity (molecular function, GO:0046982)
- Q90286 (Glycoprotein hormones alpha chain): enables, ISS

protein serine kinase activity (molecular function, GO:0106310)
- cdk7: enables, ISS
- cdk1: enables, ISS
- cdk2: enables, EXP PMID:1339336

protein-disulfide reductase activity (molecular function, GO:0015035)
- ifi30 (Gamma-interferon-inducible lysosomal thiol reductase): enables, IDA PMID:25447639

proton channel activity (molecular function, GO:0015252)
- mt-atp6 (ATP synthase F(0) complex subunit a): enables, ISS

steroid binding (molecular function, GO:0005496)
- esr2b (Estrogen receptor beta-2): enables, ISS
- esr2a (Estrogen receptor beta-1): enables, ISS

type 2 galanin receptor binding (molecular function, GO:0031765)
- spx: enables, ISS

type 3 galanin receptor binding (molecular function, GO:0031766)
- spx: enables, ISS

G protein-coupled opsin signaling pathway (biological process, GO:0016056)
- rho: involved in, ISS

G protein-coupled receptor signaling pathway (biological process, GO:0007186)
- ghrl: involved in, ISS

G2/M transition of mitotic cell cycle (biological process, GO:0000086)
- cdk1: involved in, ISS

GTP metabolic process (biological process, GO:0046039)
- ran: involved in, ISS

absorption of visible light (biological process, GO:0016038)
- rho: involved in, ISS

acetylcholine receptor signaling pathway (biological process, GO:0095500)
- chrnb2: involved in, ISS

antigen processing and presentation (biological process, GO:0019882)
- ifi30: involved in, IDA PMID:25447639

behavioral response to nicotine (biological process, GO:0035095)
- chrna3: involved in, ISS
- chrnb2: involved in, ISS

cellular response to amino acid stimulus (biological process, GO:0071230)
- cpeb1: involved in, ISS

cellular response to hypoxia (biological process, GO:0071456)
- cpeb1: involved in, ISS

cellular response to insulin stimulus (biological process, GO:0032869)
- cpeb1: involved in, ISS

cognition (biological process, GO:0050890)
- chrnb2: involved in, ISS

defense response to Gram-positive bacterium (biological process, GO:0050830)
- A0A068L9C6: involved in, ISS

feeding behavior (biological process, GO:0007631)
- cck: involved in, IEP PMID:10640690; involved in, IDA PMID:8092330

fructose 1,6-bisphosphate metabolic process (biological process, GO:0030388)
- aldoc: involved in, ISS

growth hormone secretion (biological process, GO:0030252)
- ghrl: involved in, ISS PMID:12970156
- cck: involved in, IDA PMID:8262360

innate immune response (biological process, GO:0045087)
- A0A068L9C6: involved in, ISS

intermediate filament organization (biological process, GO:0045109)
- krt18 (Keratin, type I cytoskeletal 18): involved in, ISS

long-chain fatty acid import into cell (biological process, GO:0044539)
- spx: involved in, ISS

mRNA stabilization (biological process, GO:0048255)
- Q9PRN8 (Glucagon / GIP / secretin / VIP family domain-containing protein): involved in, ISS

memory (biological process, GO:0007613)
- chrnb2: involved in, ISS

mitotic sister chromatid segregation (biological process, GO:0000070)
- ran: involved in, ISS

negative regulation of apoptotic process (biological process, GO:0043066)
- Q4VW72 (Leptin): involved in, ISS

negative regulation of appetite (biological process, GO:0032099)
- spx: involved in, ISS

negative regulation of cytoplasmic translation (biological process, GO:2000766)
- cpeb1: involved in, ISS

negative regulation of heart rate (biological process, GO:0010459)
- spx: involved in, ISS

negative regulation of renal sodium excretion (biological process, GO:0035814)
- spx: involved in, ISS

nervous system development (biological process, GO:0007399)
- chrna3: involved in, ISS

nervous system process (biological process, GO:0050877)
- chrnb2: involved in, ISS

peptide hormone secretion (biological process, GO:0030072)
- cck: involved in, IDA PMID:8262360

peptidyl-cysteine S-nitrosylation (biological process, GO:0018119)
- nos2: involved in, ISS

positive regulation of appetite (biological process, GO:0032100)
- ghrl: involved in, ISS

positive regulation of estradiol secretion (biological process, GO:2000866)
- Q4VW72: involved in, ISS

positive regulation of female gonad development (biological process, GO:2000196)
- Q4VW72: involved in, ISS

positive regulation of luteinizing hormone secretion (biological process, GO:0033686)
- Q4VW72: involved in, ISS

positive regulation of progesterone secretion (biological process, GO:2000872)
- Q4VW72: involved in, ISS

positive regulation of smoothened signaling pathway (biological process, GO:0045880)
- shha: involved in, ISS

positive regulation of systemic arterial blood pressure (biological process, GO:0003084)
- spx: involved in, ISS

positive regulation of transcription by RNA polymerase II (biological process, GO:0045944)
- spx: involved in, ISS

prolactin secretion (biological process, GO:0070459)
- Q9PRN8: involved in, ISS

protein autoprocessing (biological process, GO:0016540)
- shha: involved in, ISS

protein import into nucleus (biological process, GO:0006606)
- ran: involved in, ISS

proton motive force-driven ATP synthesis (biological process, GO:0015986)
- mt-atp6: involved in, ISS

proton transmembrane transport (biological process, GO:1902600)
- mt-atp6: involved in, ISS

regulation of mRNA 3'-end processing (biological process, GO:0031440)
- cpeb1: involved in, ISS

regulation of sensory perception of pain (biological process, GO:0051930)
- spx: involved in, ISS

response to hypoxia (biological process, GO:0001666)
- chrnb2: involved in, ISS

signal transduction (biological process, GO:0007165)
- chrna3: involved in, ISS
- chrnb2: involved in, ISS

snRNA import into nucleus (biological process, GO:0061015)
- ran: involved in, ISS

synaptic transmission involved in micturition (biological process, GO:0060084)
- chrna3: involved in, ISS

synaptic transmission, cholinergic (biological process, GO:0007271)
- chrnb2: involved in, ISS

synaptic vesicle exocytosis (biological process, GO:0016079)
- D7PBZ9 (Syntaxin-3): involved in, IMP PMID:20060037; involved in, IDA PMID:20060037

transcription initiation at RNA polymerase II promoter (biological process, GO:0006367)
- cdk7: involved in, ISS

transducin-mediated opsin signaling pathway (biological process, GO:0141190)
- rho: involved in, ISS

visual learning (biological process, GO:0008542)
- chrnb2: involved in, ISS

BLOC-1 complex (cellular component, GO:0031083)
- snap25a (Synaptosomal-associated protein 25-A): colocalizes with, ISS
- snap25b (Synaptosomal-associated protein 25-B): colocalizes with, ISS

Golgi apparatus (cellular component, GO:0005794)
- chrna3: located in, ISS

Golgi membrane (cellular component, GO:0000139)
- shha: located in, ISS

SNARE complex (cellular component, GO:0031201)
- snap25a: part of, ISS
- snap25b: part of, ISS

acetylcholine-gated channel complex (cellular component, GO:0005892)
- chrna3: part of, ISS
- chrnb2: part of, ISS

cytoplasm (cellular component, GO:0005737)
- ran: located in, ISS
- P05774: located in, ISS
- rpl15 (Large ribosomal subunit protein eL15): located in, ISS
- HSP70 (Heat shock cognate 71 kDa protein): located in, ISS (part of liver)
- snap25a: located in, ISS
- cpeb1: located in, ISS
- flot1 (Flotillin-1): located in, IDA (part of macrophage) PMID:22450166
- snap25b: located in, ISS

endocytic vesicle (cellular component, GO:0030139)
- flot2 (Flotillin-2): located in, ISS

endoplasmic reticulum (cellular component, GO:0005783)
- chrna3: located in, ISS

endoplasmic reticulum membrane (cellular component, GO:0005789)
- shha: located in, ISS

endosome (cellular component, GO:0005768)
- flot2: located in, ISS
- flot1: located in, ISS

extracellular region (cellular component, GO:0005576)
- gnrh3 (Progonadoliberin-3): located in, ISS
- gnrh2b (Progonadoliberin IIB): located in, ISS
- A0A068L9C6: located in, ISS
- gnrh2a (Progonadoliberin IIA): located in, ISS
- spx: located in, ISS

keratin filament (cellular component, GO:0045095)
- krt18: located in, ISS

lysosome (cellular component, GO:0005764)
- ifi30: located in, IDA PMID:25447639

melanosome (cellular component, GO:0042470)
- tyrp1 (5,6-dihydroxyindole-2-carboxylic acid oxidase): located in, ISS
- flot1: located in, ISS

melanosome membrane (cellular component, GO:0033162)
- tyrp1: located in, ISS

membrane (cellular component, GO:0016020)
- P32310 (Blue-sensitive opsin): located in, IDA PMID:13232323
- rho: located in, ISS
- snap25a: located in, ISS
- snap25b: located in, ISS

membrane raft (cellular component, GO:0045121)
- flot1: located in, ISS; located in, IDA (part of macrophage) PMID:22450166

mitochondrial inner membrane (cellular component, GO:0005743)
- mt-co3: located in, ISS
- mt-co2: located in, ISS
- mt-co1: located in, ISS
- mt-cyb (Cytochrome b): located in, ISS

nuclear envelope (cellular component, GO:0005635)
- ran: located in, ISS

nucleus (cellular component, GO:0005634)
- ran: located in, ISS
- HSP70: located in, ISS (part of liver)
- cdk1: located in, ISS
- vsx1 (Visual system homeobox 1): located in, ISS
- ccna1 (Cyclin-A1): located in, ISS
- cpeb1: located in, ISS

photoreceptor disc membrane (cellular component, GO:0097381)
- rho: located in, ISS

plasma membrane (cellular component, GO:0005886)
- chrna3: located in, ISS
- gap43 (Neuromodulin): located in, ISS
- P05774: located in, ISS
- gprc6a (G protein-coupled receptor family C group 6 member A): located in, ISS
- chrnb2: located in, ISS
- rho: located in, ISS
- shha: located in, ISS
- alcam (CD166 antigen homolog): located in, ISS
- snap25a: located in, ISS
- flot1: located in, ISS; located in, IDA (part of macrophage) PMID:22450166
- snap25b: located in, ISS

proteasome core complex (cellular component, GO:0005839)
- psma7 (Proteasome subunit alpha type-7): part of, ISS
- psmb1-B (Proteasome subunit beta type-1-B): part of, ISS
- psmb1-A (Proteasome subunit beta type-1-A): part of, ISS
- psma2 (Proteasome subunit alpha type-2): part of, ISS

proteasome core complex, alpha-subunit complex (cellular component, GO:0019773)
- psma7: part of, ISS
- psma2: part of, ISS

proteasome core complex, beta-subunit complex (cellular component, GO:0019774)
- psmb1-B: part of, ISS
- psmb1-A: part of, ISS

proton-transporting ATP synthase complex (cellular component, GO:0045259)
- mt-atp6: part of, ISS

respiratory chain complex I (cellular component, GO:0045271)
- MT-ND4L: part of, ISS

respiratory chain complex IV (cellular component, GO:0045277)
- mt-co3: part of, ISS
- mt-co2: part of, ISS
- mt-co1: part of, ISS

synapse (cellular component, GO:0045202)
- gap43: located in, ISS

synaptic membrane (cellular component, GO:0097060)
- chrna3: located in, ISS
- chrnb2: located in, ISS

Organism: Carassius auratus
